Organism: Danio rerio
Source: FishEnrichr library GO Biological Process 2018
Set type: genes annotated to a Gene Ontology biological process

Genes (51):
satb2, LOC100330838, znf1001, foxo3a, rfx1a, mier2, LOC100535969, zfhx3b, rcor2, gata1a, hey1, pbx4, rcor3, top2a, mef2ca, atf3, hey2, rfx2, nr5a5, meox2a, tead1a, ehf, meox2b, cnbpa, rfx4,
zfhx4, mapk14a, si:ch211-266o15, uri1, mapk14b, foxo3b, rfx5, rfx1b, zbtb16b, rfx6, spic, aamdc, rcor1, twsg1b, bmper, nr5a2, tead1b, tbl1x, isl1a, top2b, spi2, sox9a, LOC101882465, aire, sox9b,
rfx3

Set: regulation of transcription from RNA polymerase II promoter (GO:0006357)
